Organism: Homo sapiens
Source: Gene Ontology annotations
Aspect: biological process
Evidence codes: IDA direct assay; IEA electronic annotation

Genes annotated directly (2):
- CHEK1 (checkpoint kinase 1): involved in, IEA
- APBB2 (amyloid beta precursor protein binding family B member 2): involved in, IDA (occurs in fibroblast; occurs in adrenal medulla chromaffin cell) PMID:12089154

Further genes annotated to more specific terms (226):
GNB1L, STK35, INTS7, MUS81, DNA2, VPS4A, KLHL22, MIR15A, BABAM1, CHEK2, RPA2, PABIR1, BRD7, RFC5, BIRC5, KANK2, EME2, WAC, TAOK2, RBBP8, MIR29B1, INHBA, DTL, UIMC1, ZW10,
MAD2L2, EIF2AK4, TEX14, MIR193A, TAOK1, CDK2AP2, TRIAP1, MIIP, GFI1B, TSNAX, CRLF3, SOX2, MIR892B, CHFR, EME1, SDE2, ZFYVE19, ATM, HEXIM2, NDC80, MIR29C, MDC1, FBXO6, MIR133A1, RFC4,
DBF4, PLK1, MIR503, FBXO5, TFDP3, MOS, CDC6, PLK3, RAD17, BRCA1, MIR26A1, RFPL1, TP53, NABP1, FBXO31, CHMP4C, PTEN, DTX3L, MIR10A, ACVR1, TIMELESS, E2F1, CDKN2B, CCND1, BRCC3,
HINFP, MUC1, SLFN11, CDKN1C, FHL1, RBL1, IER3, MIR30C2, RAD50, FZR1, TOPBP1, RAD9B, IK, CDKN2D, TMSB4X, RBL2, PDIK1L, NUF2, GPR15LG, ATF2, KLF4, CDK2, HASPIN, ZC3H12D, WEE1,
CDC20, DCUN1D3, CLSPN, KNTC1, BUB1, CLOCK, FOXN3, MAD1L1, USP28, TRIP13, PRPF19, DACT1, ATF5, BUB3, GTPBP4, HUS1B, BLM, RPS27L, MIR195, PRMT2, MAD2L1, BABAM2, HORMAD1, PRKDC, E2F7,
ZNF207, RFWD3, AVEN, FAM107A, RFC2, CDC14B, MRNIP, NOP53, UFL1, MBTPS1, RAD1, MIR362, MAP3K20, ZNF830, CCL2, GPR132, HUS1, CENPF, MIR15B, USP44, MIR137, RAD9A, BRSK1, LYN, MIR451A,
TIPIN, HORMAD2, MYO16, ATR, GPNMB, MIR16-1, SPC25, RPA4, SPDL1, TP53BP1, ZWILCH, JADE1, TRIM39, RINT1, TTK, PKMYT1, CEP63, MIR873, STK38, DLG1, ZFP36L1, DOT1L, PARP9, ZFP36L2, BUB1B,
CDT1, ETAA1, SUSD2, RFC3, BARD1, RHNO1, CDC73, BRIP1, MIR29A, MIR19B1, NABP2, CDKN1B, MACROH2A1, PINX1, CDC5L, CDC7, MRE11, NBN, APBB1, ATRIP, INTS3, CDKN1A, RAD21, NEK11, TPR,
DONSON, CDK5RAP3, H2AX, APC, SETMAR, MIR133B, PKD2, CACNB4, ABRAXAS1, RB1, DGKZ, NAE1, TAOK3, INIP, ERCC6, RGCC, SPC24, FANCD2, CDK1, CDC45, TICRR, ZWINT, AURKB, TIPRL, ZNF655,
MIR638

GO term: negative regulation of cell cycle phase transition
Any process that stops, prevents or reduces the frequency, rate or extent of cell cycle phase transition.
Identifier: GO:1901988
Synonyms: down regulation of cell cycle phase transition; down regulation of cell cycle transition; down-regulation of cell cycle phase transition; down-regulation of cell cycle transition; downregulation of cell cycle phase transition; downregulation of cell cycle transition
Parent terms: is a negative regulation of cell cycle process; is a regulation of cell cycle phase transition
Regulates: negatively regulates cell cycle phase transition
Child terms with annotated genes: cell cycle checkpoint signaling (147); negative regulation of mitotic cell cycle phase transition (165); negative regulation of meiotic cell cycle phase transition (6); negative regulation of metaphase/anaphase transition of cell cycle (34); negative regulation of cell cycle G2/M phase transition (72); negative regulation of cell cycle G1/S phase transition (75)
